positive regulation of transforming growth factor beta production
Bos taurus, Gene Ontology annotations

Any process that activates or increases the frequency, rate, or extent of production of transforming growth factor-beta.

Identifier: GO:0071636
Synonyms: positive regulation of TGF-B production; positive regulation of TGF-beta production; positive regulation of TGFB production; positive regulation of TGFbeta production; positive regulation of transforming growth factor-beta production
Parent terms: is a positive regulation of cytokine production; is a regulation of transforming growth factor beta production
Regulates: positively regulates transforming growth factor beta production
Aspect: biological process
Evidence codes: IEA electronic annotation

Genes annotated directly (3):
- CD200 (CD200 molecule): involved in, IEA
- FERMT1 (FERM domain containing kindlin 1): involved in, IEA
- SERPINF2 (serpin family F member 2): involved in, IEA
